# calcium ion-regulated exocytosis of neurotransmitter

Organism: Macaca mulatta
Source: Gene Ontology annotations
Aspect: biological process
Evidence codes: IEA electronic annotation

The release of a neurotransmitter into the synaptic cleft by exocytosis of synaptic vesicles, where the release step is dependent on a rise in cytosolic calcium ion levels.

Genes annotated directly (1):
- STX1B (syntaxin 1B): involved in, IEA

Further genes annotated to more specific terms (5):
- SNAP25 (synaptosome associated protein 25)
- STXBP1 (syntaxin binding protein 1)
- STXBP2 (syntaxin binding protein 2)
- STXBP3 (syntaxin binding protein 3)
- SYT1 (synaptotagmin 1)

Identifier: GO:0048791
Parent terms: is a synaptic vesicle exocytosis; is a calcium-ion regulated exocytosis
Child terms with annotated genes: fast, calcium ion-dependent exocytosis of neurotransmitter (1); presynaptic dense core vesicle exocytosis (4)
